# neuron projection branch point (GO:0061845)

Organism: Mus musculus
Source: miEAA, GO Annotations indirect mature

microRNAs (4):
mmu-miR-15a-5p, mmu-miR-1958, mmu-miR-5101, mmu-miR-743b-5p
